Organism: Homo sapiens
Source: Harmonizome dataset DISEASES Text-mining Gene-Disease Association Evidence Scores
Set type: disease
Association: gene-disease associations from automated text-mining of biomedical literature
Measurement: association by text-mining

Genes (25):
- RRAGB (Ras related GTP binding B)
- CTSL (cathepsin L)
- SAG (S-antigen visual arrestin)
- RNASE2 (ribonuclease A family member 2)
- LSR (lipolysis stimulated lipoprotein receptor)
- TES (testin LIM domain protein)
- TXNDC9 (thioredoxin domain containing 9)
- CCL17 (C-C motif chemokine ligand 17)
- ARPP21 (cAMP regulated phosphoprotein 21)
- BOC (BOC cell adhesion associated, oncogene regulated)
- TSKU (tsukushi, small leucine rich proteoglycan)
- NCR3 (natural cytotoxicity triggering receptor 3)
- TPM3 (tropomyosin 3)
- IL5 (interleukin 5)
- SPTB (spectrin beta, erythrocytic)
- CSF2 (colony stimulating factor 2)
- LAP3 (leucine aminopeptidase 3)
- RNASE3 (ribonuclease A family member 3)
- EDA (ectodysplasin A)
- CD79A (CD79a molecule)
- EEF1A1P6 (eukaryotic translation elongation factor 1 alpha 1 pseudogene 6)
- CTSB (cathepsin B)
- ADA (adenosine deaminase)
- CXCL10 (C-X-C motif chemokine ligand 10)
- MB (myoglobin)

Gene set: paragonimiasis
A parasitic helminthiasis infectious disease that involves parasitic infection by flukes of the genus Paragonimus. In the acute phase, the symptoms are diarrhea, abdominal pain, fever, cough, urticaria, hepatosplenomegaly, pulmonary abnormalities, and eosinophilia. Pulmonary manifestations include cough, expectoration of discolored sputum, hemoptysis, and chest radiographic abnormalities. Various organs like brain, spleen and liver can be infected. (Human Disease Ontology, DOID_10699)
